Organism: Homo sapiens
Source: Probes & Drugs

Targets (18):
- CCNB1 (cyclin B1): biochemical pActivity 5.26
- CDK1 (cyclin dependent kinase 1): biochemical pActivity 5.26
- GSK3B (glycogen synthase kinase 3 beta): biochemical pActivity 5.82
- TUBA1A (tubulin alpha 1a): biochemical pActivity 5.54
- TUBA1B (tubulin alpha 1b): biochemical pActivity 5.54
- TUBA1C (tubulin alpha 1c): biochemical pActivity 5.54
- TUBA3C (tubulin alpha 3c): biochemical pActivity 5.54
- TUBA3E (tubulin alpha 3e): biochemical pActivity 5.54
- TUBA4A (tubulin alpha 4a): biochemical pActivity 5.54
- TUBB (tubulin beta class I): biochemical pActivity 5.54
- TUBB1 (tubulin beta 1 class VI): biochemical pActivity 5.54
- TUBB2A (tubulin beta 2A class IIa): biochemical pActivity 5.54
- TUBB2B (tubulin beta 2B class IIb): biochemical pActivity 5.54
- TUBB3 (tubulin beta 3 class III): biochemical pActivity 5.54
- TUBB4A (tubulin beta 4A class IVa): biochemical pActivity 5.54
- TUBB4B (tubulin beta 4B class IVb): biochemical pActivity 5.54
- TUBB6 (tubulin beta 6 class V): biochemical pActivity 5.54
- TUBB8 (tubulin beta 8 class VIII): biochemical pActivity 5.54

Compound: MR-22388
